GO term: positive regulation of intestinal epithelial structure maintenance
Species: Mus musculus
Database: Gene Ontology annotations
Description: Any process the increases the rate, frequency or extent of intestinal epithelial structure maintenance, a tissue homeostatic process required for the maintenance of the structure of the intestinal epithelium.
Identifier: GO:0060731
Parent terms: is a positive regulation of digestive system process; is a regulation of intestinal epithelial structure maintenance
Regulates: positively regulates intestinal epithelial structure maintenance
Aspect: biological process
Evidence codes: ISO sequence orthology

Genes annotated directly (2):
- Slc22a5 (solute carrier family 22 (organic cation transporter), member 5): involved in, ISO
- Slc22a21 (solute carrier family 22 (organic cation transporter), member 21): involved in, ISO
